Gene-disease associations from all sources, text mining included, DisGeNET
Organism: Homo sapiens

Hyperlipidemia, group A: LDLRAP1
Hyperlipoproteinemia Type V: APOA5, APOE, LPL
Hyperlysinemia, Periodic: AASS
Hyperlysinemia, type I: AASS
Hyperlysinemias: AASS, NADK2, SLC25A13, DECR1, PC
Hyperlysinuria: SLC3A1, SLC7A7, AASS, SLC7A9
Hypermanganesemia with Dystonia Polycythemia and Cirrhosis: SLC30A10, ATP2C1
Hypermanganesemia with dystonia 2: SLC39A14
Hypermethioninemia due to deficiency of glycine N-methyltransferase: GNMT, AHCY, MAT1A
Hypermetria (finding): RFC1, RPL27A, SCN8A, SNX14
Hypermetropia, bilateral: ARL13B
Hypermobility of distal interphalangeal joints: COL3A1
Hypermobility syndrome: NRK, COL1A1, TNXB
Hypermyelinated retinal nerve fibers: SACS
Hypernatremic dehydration: AQP2, AVPR2, SPINK5
Hyperocclusion: DMP1
Hyperornithinemia: OAT, SLC25A15, AFP
Hyperosmolar Hyperglycemic State: CRP, IL6
Hyperostosis Cranialis Interna: SLC39A14, TBXAS1
Hyperostosis Frontalis Interna: GNAS, ALMS1, IGF1, LEP
Hyperostosis of skull: SOST, LRP4, OSTM1, HHAT
Hyperostosis-hyperphosphatemia syndrome: GALNT3, FGF23
Hyperparakeratosis: KRT13, PIK3CA
Hyperparathyroidism due to vitamin D deficiency: PTH
Hyperpepsinogenemia I: NPPA
Hyperphalangy: TGDS
Hyperphalangy of the 2nd finger: TGDS
Hyperphenylalaninemia with primapterinuria: PCBD1
Hyperphenylalaninemia, BH4-Deficient, B: GCH1, NIF3L1, SPR, TH
Hyperphenylalaninemia, Non-Pku Mild: PAH
Hyperphosphatasemia: CALCA
Hyperpigmentation in sun-exposed areas: HFE, UROD, DSTYK
Hyperpigmentation of the fundus: APC
Hyperpigmented genitalia: CYP11B1, HSD3B2, POR
Hyperpigmented nevi: HNRNPK, IQCB1, RBM28
Hyperpigmented nevi and streak: COL6A1
Hyperpigmented streaks: MTOR, NDUFB11
Hyperpigmented/hypopigmented macules: ADAR, MTOR, ST3GAL5, SASH1, PIGN
Hyperpipecolic Acidemia: HSD17B4, PIPOX, CAT
Hyperplasia of adenoids: AICDA
